VIL1 (Homo sapiens): relations recorded in curated interaction databases

VIL1 interacts with ACTA1 (HPRD) [PMID 3793760]; ACTG1 (HPRD) [PMID 3510866]; AHCY (IntAct) [PMID 28877994]; AVIL (IntAct/BioGRID) [PMID 28514442, 33961781]; BTF3 (BioGRID) [PMID 33644029]; CCND1 (BioGRID) [PMID 21654808]; CDK9 (BioGRID) [PMID 26209609]; CHM (BioGRID) [PMID 26344197]; CTTN (IntAct) [PMID 28877994]; DVL2 (BioGRID) [PMID 34299191]; HDLBP (BioGRID) [PMID 36244648]; HTT (IntAct) [PMID 32814053]; JAK3 (HPRD) [PMID 17537734]; L1TD1 (IntAct) [PMID 25702638]; NAPA (IntAct) [PMID 28877994]; NAPG (IntAct) [PMID 28877994]; NR3C1 (BioGRID) [PMID 35124280]; PHGDH (IntAct) [PMID 28877994]; PLCG1 (IntAct/HPRD) [PMID 12937273, 16921170, 17229814]; PLEKHA7 (IntAct) [PMID 28877994]; PPM1B (IntAct/BioGRID) [PMID 17353931]; PTPRO (BioGRID) [PMID 23533167]; RAF1 (BioGRID) [PMID 36244648]; RNF123 (BioGRID) [PMID 29676528]; RPN1 (IntAct) [PMID 28877994].
VIL1 interacts with RPRD1B (IntAct) [PMID 28877994]; RPSA (IntAct) [PMID 28877994]; RRBP1 (IntAct) [PMID 28877994]; RSPRY1 (IntAct) [PMID 28877994]; SAFB (IntAct) [PMID 28877994]; SDC4 (IntAct) [PMID 28877994]; SEC13 (IntAct) [PMID 28877994]; SEC23A (IntAct) [PMID 28877994]; SEC23B (IntAct) [PMID 28877994]; SEC24C (IntAct) [PMID 28877994]; SEH1L (IntAct) [PMID 28877994]; SEMA7A (IntAct) [PMID 28877994]; SEPHS1 (IntAct) [PMID 28877994]; SEPTIN2 (IntAct) [PMID 28877994]; SEPTIN7 (IntAct) [PMID 28877994]; SERPINH1 (IntAct) [PMID 28877994]; SET (IntAct) [PMID 28877994]; SETD1A (IntAct) [PMID 28877994]; SF1 (IntAct) [PMID 28877994]; SFPQ (IntAct) [PMID 28877994]; SGF29 (IntAct) [PMID 28877994]; SGTA (IntAct) [PMID 28877994]; SH3GL1 (IntAct) [PMID 28877994]; SH3KBP1 (IntAct) [PMID 28877994]; SHKBP1 (IntAct) [PMID 28877994].
VIL1 interacts with SIPA1L3 (IntAct) [PMID 28877994]; SLBP (IntAct) [PMID 28877994]; SMN1 (IntAct) [PMID 28877994]; SMN2 (IntAct) [PMID 28877994]; SMTN (IntAct) [PMID 28877994]; SNRNP70 (IntAct) [PMID 28877994]; SNW1 (IntAct) [PMID 28877994]; SNX9 (IntAct) [PMID 28877994]; SORBS1 (IntAct) [PMID 28877994]; SORBS2 (IntAct) [PMID 28877994]; SPINT1 (IntAct) [PMID 28877994]; SPTAN1 (IntAct) [PMID 28877994]; SPTBN1 (IntAct) [PMID 28877994]; SQSTM1 (IntAct) [PMID 28877994]; SRC (IntAct/HPRD) [PMID 15342783, 28877994]; SRRM2 (IntAct) [PMID 28877994]; SRRT (IntAct) [PMID 28877994]; SSR1 (IntAct) [PMID 28877994]; STOML2 (IntAct) [PMID 28877994]; STON2 (IntAct) [PMID 28877994]; TEX11 (IntAct/BioGRID/HPRD) [PMID 16189514]; TMPO (BioGRID) [PMID 28902428]; VCP (BioGRID) [PMID 23383273]; WDR5 (BioGRID) [PMID 33022573]; ZRANB1 (BioGRID) [PMID 35944360].